Set: Subglottic Stenosis
Species: Homo sapiens
Database: Harmonizome dataset DisGeNET Gene-Disease Associations
Link: https://www.disgenet.org/browser/0/1/0/C0238441
Set type: disease
Association: gene-disease associations curated from genetic association studies
Measurement: genetic association by data aggregation from genome-wide association and other genetic association studies

Genes (15):
- TONSL (tonsoku like, DNA repair protein)
- MAP3K7 (mitogen-activated protein kinase kinase kinase 7)
- TBX3 (T-box transcription factor 3)
- HRAS (HRas proto-oncogene, GTPase)
- NIN (ninein)
- FREM2 (FRAS1 related extracellular matrix 2)
- GMNN (geminin DNA replication inhibitor)
- FLNA (filamin A)
- IL17A (interleukin 17A)
- FRAS1 (Fraser extracellular matrix complex subunit 1)
- IFNG (interferon gamma)
- ESR2 (estrogen receptor 2)
- GRIP1 (glutamate receptor interacting protein 1)
- LTBP3 (latent transforming growth factor beta binding protein 3)
- SNIP1 (Smad nuclear interacting protein 1)
